# borna disease

Organism: Caenorhabditis elegans
Source: Alliance of Genome Resources disease annotations
Evidence codes: IEA electronic annotation

A viral infectious disease that results in infection, which affects dopaminergic neurotransmission located in central nervous system, has material basis in Borna disease virus (Orthobornavirus bornaense), which is transmitted by contact with infected oronasal secretions. The infection has symptom mood disturbances, has symptom behaviour disturbances, has symptom cognitive disturbances, has symptom neurologic disturbances, and has symptom movement impairment.

Associated genes (11):
- aldo-1 (Fructose-bisphosphate aldolase 1): marker via orthology, IEA based on Aldoc (Rno)
- aldo-2 (Fructose-bisphosphate aldolase 2): marker via orthology, IEA based on Aldoc (Rno)
- atf-4 (Transcription factor atf-4 homolog): marker via orthology, IEA based on Atf4 (Rno)
- atf-6 (Transcription factor atf-6 homolog): marker via orthology, IEA based on Atf6 (Rno)
- eif-2A (Eukaryotic translation initiation factor 2A): marker via orthology, IEA based on Eif2a (Rno)
- mif-1 (L-dopachrome isomerase): marker via orthology, IEA based on Mif (Rno)
- mod-5 (Transporter): marker via orthology, IEA based on Slc6a4 (Rno)
- parg-1 (Poly(ADP-ribose) glycohydrolase 1;poly(ADP-ribose) glycohydrolase): marker via orthology, IEA based on Parg (Rno)
- parg-2 (Poly(ADP-ribose) glycohydrolase 2): marker via orthology, IEA based on Parg (Rno)
- parp-1 (Poly): marker via orthology, IEA based on Parp1 (Rno)
- xbp-1 (X-box-binding protein 1): marker via orthology, IEA based on Xbp1 (Rno)

Identifier: DOID:5154
Synonyms: enzootic encephalomyelitis
Parent terms: is a Central Nervous System Infections; is a Animal Diseases; is a Mononegavirales Infections
